# motifcontaining

Organism: Homo sapiens
Source: Harmonizome dataset GeneRIF Biological Term Annotations
Set type: biological term
Association: gene-biological term associations from literature-supported statements describing functions of genes
Measurement: association by literature curation

Genes (16):
ACTN1, CEACAM1, INF2, IQGAP1, IQGAP2, IRF7, LIMK1, MAP3K20, MAPK8, MDM2, MTA1, RCAN1, RNASEL, TP53, TRIM21, WWP1
